Organism: Homo sapiens
Source: DrugCentral

Targets (12):
- ADRA1A (adrenoceptor alpha 1A): pKi 6.378; gpcr
- ADRA2B (adrenoceptor alpha 2B): pKi 7.921; gpcr
- CHRM1 (cholinergic receptor muscarinic 1): pKi 7.744; gpcr
- CHRM2 (cholinergic receptor muscarinic 2): pKi 6.963; gpcr
- CHRM3 (cholinergic receptor muscarinic 3): pKi 7.42; gpcr
- CHRM4 (cholinergic receptor muscarinic 4): pKi 7.215; gpcr
- CHRM5 (cholinergic receptor muscarinic 5): pKi 7.036; gpcr
- HRH1 (histamine receptor H1): pKi 8.699; gpcr
- HTR2A (5-hydroxytryptamine receptor 2A): pKi 6.588; gpcr
- SLC6A2 (solute carrier family 6 member 2): inhibitor; mechanism of action; pKd 7.337; transporter
- SLC6A3 (solute carrier family 6 member 3): pKi 5.275; transporter
- SLC6A4 (solute carrier family 6 member 4): inhibitor; mechanism of action; pKd 8.066; transporter

Compound: dosulepin
